Phenotype: clubfoot
Species: Mus musculus
Database: Mouse Genome Informatics, Mammalian Phenotype annotations of single-gene genotypes
Description: congenital deformation of the autopods; hind or forelimb foot is plantarflexed, inverted and adducted
Identifier: MP:0000576
Synonyms: club foot; clubbed feet; talipes equino varus; talipes equinovarus
Parent terms: is a abnormal autopod morphology

Genes whose perturbation gives this phenotype (16):
- Atp7a (ATPase, copper transporting, alpha polypeptide): Atp7a<Mo-dp>/Atp7a<+>
- b2b1594Clo: b2b1594Clo/b2b1594Clo
- cl: cl/cl
- Dbf (doublefoot): Dbf/Dbf<+> PMID:9062079
- Fkbp8 (FK506 binding protein 8): Fkbp8<tm1Kei>/Fkbp8<tm1Kei> PMID:18459960
- Fras1 (Fraser extracellular matrix complex subunit 1): Fras1<bl>/Fras1<bl> PMID:12766769
- Frem2 (Fras1 related extracellular matrix protein 2): Frem2<my>/Frem2<my> PMID:8055142
- Grip1 (glutamate receptor interacting protein 1): Grip1<eb>/Grip1<eb>
- Haao (3-hydroxyanthranilate 3,4-dioxygenase): Haao<em1Dunw>/Haao<em1Dunw> PMID:28792876
- Kynu (kynureninase): Kynu<em1Dunw>/Kynu<em1Dunw> PMID:28792876
- Pitx1 (paired-like homeodomain transcription factor 1): Pitx1<tm1Rsd>/Pitx1<+> PMID:21775501
- pma (peroneal muscular atrophy): pma/pma PMID:14625412
- skc3: skc3/skc3 PMID:12955145
- Smoc1 (SPARC related modular calcium binding 1): Smoc1<Tn(sb-lacZ,GFP)IR3.PV384Jtak>/Smoc1<Tn(sb-lacZ,GFP)IR3.PV384Jtak> PMID:21194678
- Tcirg1 (T cell, immune regulator 1, ATPase, H+ transporting, lysosomal V0 protein A3): Tcirg1<oc>/Tcirg1<oc>
- vsd: vsd/vsd PMID:15548583
